Organism: Mus musculus
Source: Alliance of Genome Resources curated wild-type expression (part 3 of 3)
Aspect: anatomical structure
Further genes annotated only to more specific terms: 926

Genes expressed here, continued:
- Pcdha: (TS22, RNA in situ) PMID:14681479
- Pcdhg: (TS22, RNA in situ) PMID:14681479
- Pck2: (TS22, RNA in situ) PMID:14681479
- Pcx: (TS22, RNA in situ) PMID:14681479
- Pcyox1: (TS22, RNA in situ) PMID:14681479
- Pcyt2: (TS22, RNA in situ) PMID:14681479
- Pde1a: (TS22, RNA in situ) PMID:14681479
- Pde1b: (TS28, RT-PCR)
- Pde1c: (TS28, RT-PCR)
- Pde3a: (TS22, RNA in situ) PMID:14681479
- Pde3b: (TS22, RNA in situ) PMID:14681479
- Pde4b: (TS22, RNA in situ) PMID:14681479
- Pde4d: (TS22, RNA in situ) PMID:14681479
- Pde5a: (TS22, RNA in situ) PMID:14681479
- Pde6d: (TS22, RNA in situ) PMID:14681479
- Pde7a: (TS22, RNA in situ) PMID:14681479
- Pdgfa: (TS28, RT-PCR)
- Pdgfra: (TS22, RNA in situ) PMID:14681479
- Pdha1: (TS22, RNA in situ) PMID:14681479
- Pdhb: (TS22, RNA in situ) PMID:14681479
- Pdhx: (TS22, RNA in situ) PMID:14681479
- Pdia3: (TS28, RT-PCR)
- Pdk1: (TS22, RNA in situ) PMID:14681479
- Pdk3: (TS22, RNA in situ) PMID:14681479
- Pds5a (PDS5 cohesin associated factor A): (TS22, RNA in situ) PMID:14681479
- Pds5b: (TS22, RNA in situ) PMID:14681479
- Pdx1: (TS28, RT-PCR)
- Pdxk: (TS22, RNA in situ) PMID:14681479
- Pdxp: (TS22, RNA in situ) PMID:14681479
- Penk: (TS28, RT-PCR)
- Pepd: (TS28, RT-PCR)
- Pex14: (TS22, RNA in situ) PMID:14681479
- Pfkfb2: (TS22, RNA in situ) PMID:14681479
- Pfkl: (TS22, RNA in situ) PMID:14681479; (TS22, RNA in situ) PMID:17626619; 1 more
- Pfkm: (TS22, RNA in situ) PMID:17626619
- Pfkp: (TS22, RNA in situ) PMID:17626619
- Pgam1 (phosphoglycerate mutase 1): (TS22, RNA in situ) PMID:14681479; (TS22, RNA in situ) PMID:17626619
- Pgam2: (TS22, RNA in situ) PMID:17626619; (TS22, RNA in situ) PMID:14681479
- Pgap2: (TS24, knock-in reporter) PMID:31232685
- Pgk1: (TS23, RNA in situ) PMID:21267068; (TS22, RNA in situ) PMID:14681479; 1 more
- Pgrmc1: (TS22, RNA in situ) PMID:14681479
- Pgs1: (TS22, RNA in situ) PMID:14681479
- Phb2: (TS22, RNA in situ) PMID:14681479
- Phc1: (TS22, RNA in situ) PMID:14681479
- Phf2: (TS22, RNA in situ) PMID:14681479
- Phgdh: (TS22, RNA in situ) PMID:14681479
- Phpt1: (TS22, RNA in situ) PMID:14681479
- Phyh: (TS22, RNA in situ) PMID:14681479
- Pi4k2a: (TS22, RNA in situ) PMID:14681479
- Pi4ka: (TS22, RNA in situ) PMID:14681479
- Pigf: (TS22, RNA in situ) PMID:14681479
- Pigk: (TS22, RNA in situ) PMID:14681479
- Pigq: (TS22, RNA in situ) PMID:14681479
- Pigs: (TS22, RNA in situ) PMID:14681479
- Pik3r1: (TS22, RNA in situ) PMID:14681479
- Pip5k1a: (TS22, RNA in situ) PMID:14681479
- Pip5k1c: (TS22, RNA in situ) PMID:14681479
- Pisd: (TS22, RNA in situ) PMID:14681479
- Pitx1: (TS25, RNA in situ) PMID:8755540; (TS22, RNA in situ) PMID:14681479
- Pkdcc: (TS28, northern) PMID:19097194
- Pkia: (TS22, RNA in situ) PMID:14681479
- Pklr: (TS22, RNA in situ) PMID:14681479; (TS22, RNA in situ) PMID:17626619
- Pkm: (TS22, RNA in situ) PMID:14681479; (TS22, RNA in situ) PMID:17626619
- Pknox1: (TS22, RNA in situ) PMID:12466854
- Pla2g12a: (TS22, RNA in situ) PMID:14681479
- Pla2g2c: (TS28, RT-PCR)
- Pla2g4a: (TS22, RNA in situ) PMID:14681479
- Pla2g4e: (TS22, RNA in situ) PMID:14681479
- Pla2g7 (phospholipase A2, group VII (platelet-activating factor acetylhydrolase, plasma)): (TS28, RT-PCR) PMID:19164599; (TS22, RT-PCR) PMID:19164599
- Plcb1: (TS28, RT-PCR)
- Plcb3: (TS22, RNA in situ) PMID:14681479
- Plcb4: (TS22, RNA in situ) PMID:14681479
- Plcd3: (TS22, RNA in situ) PMID:14681479
- Plcg1 (phospholipase C, gamma 1): (TS28, RT-PCR)
- Plcg2: (TS22, RNA in situ) PMID:14681479
- Plch2 (phospholipase C, eta 2): (TS22, RNA in situ) PMID:14681479
- Plcl2: (TS22, RNA in situ) PMID:14681479
- Plcz1: (TS22, RNA in situ) PMID:14681479
- Plk1: (TS22, RNA in situ) PMID:14681479
- Plk2: (TS22, RNA in situ) PMID:14681479
- Plk4: (TS28, RT-PCR)
- Plod2: (TS22, RNA in situ) PMID:14681479
- Plp1: (TS22, RNA in situ) PMID:14681479
- Plpp1: (TS22, RNA in situ) PMID:14681479
- Plpp2: (TS22, RNA in situ) PMID:14681479
- Plxna3: (TS22, RNA in situ) PMID:14681479
- Plxnb1: (TS22, RNA in situ) PMID:14681479
- Plxnb2: (TS22, RNA in situ) PMID:14681479
- Pmel: (TS22, RNA in situ) PMID:14681479
- Pml: (TS28, RT-PCR)
- Pmm2: (TS22, RNA in situ) PMID:14681479
- Pnp: (TS22, RNA in situ) PMID:14681479
- Pnpo: (TS22, RNA in situ) PMID:14681479
- Pnrc1: (TS22, RNA in situ) PMID:14681479
- Pof1b: (TS24, RNA in situ) PMID:17123869
- Pofut2: (TS22, RNA in situ) PMID:14681479; (TS22, RNA in situ) PMID:12466854
- Pola2: (TS22, RNA in situ) PMID:14681479
- Pold1: (TS22, RNA in situ) PMID:14681479
- Pold3: (TS22, RNA in situ) PMID:14681479
- Pold4 (polymerase (DNA-directed), delta 4): (TS22, RNA in situ) PMID:14681479
- Pole3: (TS22, RNA in situ) PMID:14681479
- Pole4: (TS22, RNA in situ) PMID:14681479
- Polk: (TS28, RNA in situ) PMID:12509270
- Polr1a (polymerase (RNA) I polypeptide A): (TS22, RNA in situ) PMID:14681479
- Polr1b: (TS22, RNA in situ) PMID:14681479
- Polr1c: (TS22, RNA in situ) PMID:14681479
- Polr1e: (TS22, RNA in situ) PMID:14681479
- Polr2a: (TS22, RNA in situ) PMID:14681479
- Polr2b: (TS22, RNA in situ) PMID:14681479
- Polr2c: (TS22, RNA in situ) PMID:14681479
- Polr2d: (TS22, RNA in situ) PMID:14681479
- Polr2f: (TS22, RNA in situ) PMID:14681479
- Polr2g: (TS22, RNA in situ) PMID:14681479
- Polr2h: (TS22, RNA in situ) PMID:14681479
- Polr2i: (TS22, RNA in situ) PMID:14681479
- Polr2j: (TS22, RNA in situ) PMID:14681479
- Polr2l: (TS22, RNA in situ) PMID:14681479
- Polr3e: (TS22, RNA in situ) PMID:14681479
- Polr3f: (TS22, RNA in situ) PMID:14681479
- Polr3h: (TS22, RNA in situ) PMID:14681479
- Pomgnt1: (TS22, RNA in situ) PMID:14681479
- Pon1: (TS28, RT-PCR)
- Pon2: (TS28, RT-PCR)
- Pon3: (TS28, RT-PCR)
- Por (cytochrome p450 oxidoreductase): (TS22, RNA in situ) PMID:14681479
- Pou2af1: (TS28, RT-PCR)
- Pou3f1: (TS22, RNA in situ) PMID:14681479
- Ppa1: (TS22, RNA in situ) PMID:14681479
- Ppard: (TS28, RT-PCR)
- Ppat: (TS22, RNA in situ) PMID:14681479
- Ppcdc: (TS22, RNA in situ) PMID:14681479
- Ppm1f: (TS28, RT-PCR)
- Ppm1g: (TS28, RT-PCR)
- Ppox (protoporphyrinogen oxidase): (TS28, RT-PCR)
- Ppp1r3b: (TS28, northern) PMID:16949035
- Ppp2ca: (TS22, RNA in situ) PMID:14681479
- Ppt1: (TS22, RNA in situ) PMID:14681479
- Prc1: (TS22, RNA in situ) PMID:14681479
- Prdx1: (TS22, RNA in situ) PMID:14681479
- Prdx2: (TS22, RNA in situ) PMID:14681479; (TS28, RT-PCR)
- Prdx3: (TS22, RNA in situ) PMID:14681479; (TS28, RT-PCR)
- Prdx5: (TS28, western) PMID:10753630; (TS28, northern) PMID:10753630
- Prdx6: (TS22, RNA in situ) PMID:14681479
- Prdx6b: (TS22, RNA in situ) PMID:14681479
- Prim1 (DNA primase, p49 subunit): (TS22, RNA in situ) PMID:14681479
- Prim2: (TS22, RNA in situ) PMID:14681479
- Prkaca: (TS24, RNA in situ) PMID:8794865; (TS22, RNA in situ) PMID:14681479; 1 more
- Prkacb: (TS28, RT-PCR)
- Prkag2: (TS22, RNA in situ) PMID:14681479
- Prkar1b: (TS28, RT-PCR); (TS22, RNA in situ) PMID:14681479
- Prkar2a (protein kinase, cAMP dependent regulatory, type II alpha): (TS28, RT-PCR)
- Prkca: (TS28, RT-PCR)
- Prkcd: (TS28, RT-PCR)
- Prkcg: (TS28, RT-PCR)
- Prkch: (TS28, RT-PCR)
- Prkcq: (TS28, RT-PCR)
- Prkcz: (TS22, RNA in situ) PMID:14681479; (TS28, RT-PCR)
- Prkd1: (TS28, RT-PCR)
- Prlr (prolactin receptor): (TS28, RT-PCR)
- Prmt2: (TS22, RNA in situ) PMID:14681479
- Prpf40a: (TS22, RNA in situ) PMID:14681479
- Prps2: (TS22, RNA in situ) PMID:14681479
- Prrx1: (TS22, RNA in situ) PMID:14681479
- Prrx2: (TS22, RNA in situ) PMID:14681479
- Prss12 (serine protease 12 neurotrypsin (motopsin)): (TS28, RT-PCR)
- Prss8: (TS28, RT-PCR) PMID:20152175
- Psap: (TS22, RNA in situ) PMID:14681479; (TS28, RNA in situ) PMID:7992842; 1 more
- Psat1: (TS22, RNA in situ) PMID:14681479
- Psen1: (TS28, RT-PCR)
- Psmc1: (TS28, RT-PCR)
- Psmc3: (TS22, RNA in situ) PMID:14681479
- Psmg1: (TS22, RNA in situ) PMID:12466854
- Psph (phosphoserine phosphatase): (TS22, RNA in situ) PMID:14681479
- Ptbp2: (TS22, RNA in situ) PMID:14681479
- Ptch2: (TS28, RT-PCR)
- Ptdss1: (TS22, RNA in situ) PMID:14681479
- Pten: (TS23, RNA in situ) PMID:10381580
- Ptgdr (prostaglandin D receptor): (TS28, RT-PCR)
- Ptger1: (TS28, RT-PCR)
- Ptger3: (TS28, RT-PCR)
- Ptges: (TS22, RNA in situ) PMID:14681479
- Ptges2: (TS22, RNA in situ) PMID:14681479
- Ptgir: (TS28, RT-PCR)
- Ptgis: (TS22, RNA in situ) PMID:14681479
- Ptgs1: (TS22, RNA in situ) PMID:14681479
- Ptk2: (TS28, RT-PCR)
- Ptma: (TS22, RNA in situ) PMID:8866647
- Ptn: (TS28, RT-PCR)
- Ptpn11: (TS28, RT-PCR)
- Ptpn18: (TS28, RT-PCR)
- Ptprd: (TS22, RNA in situ) PMID:14681479
- Ptprm: (TS22, RNA in situ) PMID:14681479
- Ptpro: (TS28, RT-PCR)
- Ptpru: (TS22, RNA in situ) PMID:14681479
- Pts: (TS22, RNA in situ) PMID:14681479
- Pttg1ip: (TS22, RNA in situ) PMID:12466854; (TS22, RNA in situ) PMID:14681479
- Pura: (TS22, RNA in situ) PMID:14681479
- Pvalb: (TS28, RT-PCR)
- Pwp2: (TS22, RNA in situ) PMID:12466854
- Pycr2: (TS22, RNA in situ) PMID:14681479
- Pygb: (TS22, RNA in situ) PMID:14681479
- Qars1: (TS22, RNA in situ) PMID:14681479
- Qtrt1: (TS22, RNA in situ) PMID:14681479
- Rad21: (TS28, RT-PCR); (TS22, RNA in situ) PMID:14681479
- Rad54b: (TS22, RNA in situ) PMID:14681479
- Rapgef5: (TS24, RNA in situ) PMID:31163262; (TS23, RNA in situ) PMID:31163262
- Rara: (TS28, RT-PCR); (TS22, RNA in situ) PMID:14681479
- Rarg: (TS28, RT-PCR)
- Rars1: (TS22, RNA in situ) PMID:14681479
- Rars2: (TS22, RNA in situ) PMID:14681479
- Rb1: (TS28, northern) PMID:2671991
- Rbm38: (TS27, RNA in situ) PMID:16033648
- Rbm4 (RNA binding motif protein 4): (TS22, RNA in situ) PMID:14681479
- Rcan1: (TS22, RNA in situ) PMID:14681479
- Rdh10: (TS22, RNA in situ) PMID:14681479
- Rdh13: (TS22, RNA in situ) PMID:14681479
- Rdh16: (TS22, RNA in situ) PMID:14681479
- Rec8: (TS22, RNA in situ) PMID:14681479
- Ret: (TS28, RT-PCR); (TS28, northern) PMID:8306871
- Rfk: (TS22, RNA in situ) PMID:14681479
- Rfng: (TS28, northern) PMID:10341080
- Rfx7: (TS22, RNA in situ) PMID:14681479
- Rgl2 (ral guanine nucleotide dissociation stimulator-like 2): (TS28, RT-PCR)
- Rgs2: (TS28, RT-PCR); (TS28, knock-in reporter)
- Rgs4: (TS28, RT-PCR)
- Rgs5: (TS28, RT-PCR)
- Rhod (ras homolog family member D): (TS28, RT-PCR)
- Rida: (TS28, RT-PCR)
- Ripk4 (receptor-interacting serine-threonine kinase 4): (TS22, RNA in situ) PMID:12466854
- Ripply3: (TS22, RNA in situ) PMID:12466854
- Rnase1: (TS28, RT-PCR)
- Rnf128: (TS22, RNA in situ) PMID:14681479
- Rnf149 (ring finger protein 149): (TS22, RNA in situ) PMID:14681479
- Ror1 (receptor tyrosine kinase-like orphan receptor 1): (TS22, RNA in situ) PMID:14681479
- Rora: (TS28, RT-PCR); (TS22, RNA in situ) PMID:14681479; 1 more
- Rpe: (TS22, RNA in situ) PMID:14681479
- Rpn1 (ribophorin I): (TS22, RNA in situ) PMID:14681479
- Rpn2: (TS22, RNA in situ) PMID:14681479
- Rpp14: (TS22, RNA in situ) PMID:14681479
- Rpp25: (TS22, RNA in situ) PMID:14681479
- Rps29: (TS28, RT-PCR)
- Rps4x: (TS28, RT-PCR)
- Rps6ka2: (TS22, RNA in situ) PMID:14681479
- Rps6ka3: (TS25, RNA in situ) PMID:12711546
- Rpsa (ribosomal protein SA): (TS28, RT-PCR)
- Rras: (TS28, RT-PCR)
- Rras2: (TS28, RT-PCR) PMID:22535521
- Rrm1: (TS22, RNA in situ) PMID:14681479
- Rrm2: (TS22, RNA in situ) PMID:14681479
- Rrm2b: (TS22, RNA in situ) PMID:14681479
- Rrp1b: (TS22, RNA in situ) PMID:12466854
- Rtkn: (TS28, RT-PCR)
- Runx1: (TS24, immunohistochemistry) PMID:11731260; (TS22, RNA in situ) PMID:14681479; 1 more
- Runx2: (TS22, RNA in situ) PMID:14681479
- Runx3: (TS22, RNA in situ) PMID:14681479
- Rxrg: (TS22, RNA in situ) PMID:14681479
- Ryk: (TS22, RNA in situ) PMID:14681479; (TS28, RT-PCR); 1 more
- S100a10: (TS22, RNA in situ) PMID:14681479
- S1pr4 (sphingosine-1-phosphate receptor 4): (TS28, RT-PCR)
- Sars1: (TS22, RNA in situ) PMID:14681479
- Sars2: (TS22, RNA in situ) PMID:14681479
- Sat1 (spermidine/spermine N1-acetyl transferase 1): (TS22, RNA in situ) PMID:14681479
- Satb1: (TS22, RNA in situ) PMID:14681479
- Sbk1: (TS22, RNA in situ) PMID:14681479
- Scaf4: (TS22, RNA in situ) PMID:14681479; (TS22, RNA in situ) PMID:12466854
- Scd1: (TS22, RNA in situ) PMID:14681479
- Scd2: (TS22, RNA in situ) PMID:14681479
- Scg2: (TS22, RNA in situ) PMID:14681479
- Scg3: (TS28, RT-PCR)
- Scn11a (sodium channel, voltage-gated, type XI, alpha): (TS28, RT-PCR)
- Scn9a: (TS28, RT-PCR)
- Sco2: (TS22, RNA in situ) PMID:14681479
- Sdf4: (TS28, RT-PCR)
- Sdha: (TS22, RNA in situ) PMID:14681479; (TS22, RNA in situ) PMID:17626619
- Sdhb: (TS22, RNA in situ) PMID:17626619; (TS22, RNA in situ) PMID:14681479
- Sdhc: (TS22, RNA in situ) PMID:14681479; (TS22, RNA in situ) PMID:17626619
- Sdhd: (TS22, RNA in situ) PMID:17626619; (TS22, RNA in situ) PMID:14681479
- Sec11a: (TS22, RNA in situ) PMID:14681479
- Sec11c: (TS22, RNA in situ) PMID:14681479
- Sem1: (TS22, RNA in situ) PMID:14681479; (TS28, RT-PCR)
- Sema3a: (TS22, RNA in situ) PMID:14681479
- Sema5a: (TS22, RNA in situ) PMID:14681479; (TS28, RT-PCR)
- Sema6c: (TS28, RT-PCR)
- Sephs2: (TS22, RNA in situ) PMID:14681479
- Septin7: (TS22, RNA in situ) PMID:14681479
- Serpinf1: (TS22, RNA in situ) PMID:14681479
- Set: (TS26, RNA in situ) PMID:11931383; (TS24, RNA in situ) PMID:15226823
- Setd4: (TS22, RNA in situ) PMID:12466854
- Setd5: (TS22, RNA in situ) PMID:14681479
- Setmar (SET domain without mariner transposase fusion): (TS22, RNA in situ) PMID:14681479
- Sfn (stratifin): (TS22, RNA in situ) PMID:14681479
- Sfrp1: (TS22, RNA in situ) PMID:14681479; (TS23, RNA in situ) PMID:9739103
- Sgo1: (TS22, RNA in situ) PMID:14681479
- Sgpl1: (TS22, RNA in situ) PMID:14681479
- Sgpp1: (TS22, RNA in situ) PMID:14681479
- Sh3bgr: (TS22, RNA in situ) PMID:14681479
- Shc3 (src homology 2 domain-containing transforming protein C3): (TS28, RT-PCR)
- Shroom1: (TS22, RNA in situ) PMID:14681479
- Siah1a: (TS28, northern) PMID:8404535
- Siah1b: (TS22, RNA in situ) PMID:14681479
- Siah2: (TS28, northern) PMID:8404535
- Sik1: (TS22, RNA in situ) PMID:14681479
- Sirt1: (TS28, northern) PMID:12482959
- Six2 (sine oculis-related homeobox 2): (TS22, RNA in situ) PMID:14681479
- Six4: (TS26, RNA in situ) PMID:21978088
- Six5: (TS22, RNA in situ) PMID:14681479
- Slc12a1: (TS22, RNA in situ) PMID:14681479
- Slc13a1: (TS22, RNA in situ) PMID:14681479
- Slc15a2: (TS22, RNA in situ) PMID:14681479
- Slc16a1: (TS22, RNA in situ) PMID:14681479
- Slc18a1: (TS28, RT-PCR)
- Slc19a1: (TS22, RNA in situ) PMID:12466854; (TS22, RNA in situ) PMID:14681479
- Slc1a1: (TS28, RT-PCR)
- Slc1a2: (TS28, RT-PCR)
- Slc20a1: (TS22, RNA in situ) PMID:14681479
- Slc22a13: (TS22, RNA in situ) PMID:14681479
- Slc22a17: (TS22, RNA in situ) PMID:14681479
- Slc23a3 (solute carrier family 23 (nucleobase transporters), member 3): (TS28, RT-PCR)
- Slc25a3: (TS22, RNA in situ) PMID:14681479
- Slc26a2: (TS28, RT-PCR)
- Slc26a7: (TS22, RNA in situ) PMID:14681479
- Slc27a1: (TS22, RNA in situ) PMID:14681479
- Slc27a3: (TS22, RNA in situ) PMID:14681479
- Slc2a1: (TS28, RT-PCR)
- Slc2a4: (TS28, RT-PCR)
- Slc31a1: (TS22, RNA in situ) PMID:14681479
- Slc35c1: (TS22, RNA in situ) PMID:14681479
- Slc35f2 (solute carrier family 35, member F2): (TS22, RNA in situ) PMID:14681479
- Slc35h1: (TS22, RNA in situ) PMID:14681479
- Slc38a10: (TS22, RNA in situ) PMID:14681479
- Slc38a7 (solute carrier family 38, member 7): (TS22, RNA in situ) PMID:14681479
- Slc39a1 (solute carrier family 39 (zinc transporter), member 1): (TS22, RNA in situ) PMID:14681479; (TS25, RNA in situ) PMID:10610721
- Slc40a1: (TS28, RT-PCR)
- Slc6a13: (TS28, RT-PCR)
- Slc6a8: (TS22, RNA in situ) PMID:14681479
- Slc6a9: (TS28, RT-PCR)
- Slc7a8: (TS28, RT-PCR)
- Slc9a1: (TS22, RNA in situ) PMID:14681479
- Slc9a6: (TS28, RT-PCR)
- Slco2a1: (TS22, RNA in situ) PMID:14681479
- Slx9: (TS22, RNA in situ) PMID:12466854
- Smad5: (TS22, RNA in situ) PMID:14681479
- Smarca4: (TS22, RNA in situ) PMID:14681479
- Smarca5: (TS22, RNA in situ) PMID:14681479
- Smarcad1: (TS26, RNA in situ) PMID:1489724; (TS23, RNA in situ) PMID:1489724
- Smc1a: (TS22, RNA in situ) PMID:14681479
- Smc2: (TS28, RT-PCR); (TS22, RNA in situ) PMID:14681479
- Smc3: (TS22, RNA in situ) PMID:14681479
- Smc4: (TS22, RNA in situ) PMID:14681479
- Smim11: (TS22, RNA in situ) PMID:14681479; (TS22, RNA in situ) PMID:12466854
- Smoc2: (TS22, RNA in situ) PMID:22152679
- Smpd2: (TS22, RNA in situ) PMID:14681479
- Smpd3: (TS22, RNA in situ) PMID:14681479
- Sncg: (TS28, RT-PCR) PMID:18424589
- Sned1: (TS28, northern) PMID:15162516
- Snw1: (TS22, RNA in situ) PMID:14681479
- Sod1: (TS22, RNA in situ) PMID:14681479
- Sod2: (TS22, RNA in situ) PMID:14681479
- Son: (TS22, RNA in situ) PMID:12466854; (TS22, RNA in situ) PMID:14681479
- Sord: (TS22, RNA in situ) PMID:14681479
- Sox10: (TS21, RNA in situ) PMID:34133940
- Sox11: (TS28, RT-PCR); (TS22, RNA in situ) PMID:14681479
- Sox2: (TS21, RNA in situ) PMID:34133940; (TS28, RT-PCR)
- Sox4: (TS22, RNA in situ) PMID:14681479; (TS28, RT-PCR)
- Sox5 (SRY (sex determining region Y)-box 5): (TS22, RNA in situ) PMID:14681479
- Sox6: (TS28, RT-PCR)
- Sox7: (TS28, RT-PCR)
- Sox8 (SRY (sex determining region Y)-box 8): (TS28, RT-PCR)
- Sox9 (SRY (sex determining region Y)-box 9): (TS28, RT-PCR); (TS22, RNA in situ) PMID:14681479
- Spag5: (TS22, RNA in situ) PMID:14681479
- Spast: (TS22, RNA in situ) PMID:14681479
- Spatc1l: (TS22, RNA in situ) PMID:12466854
- Spcs1: (TS22, RNA in situ) PMID:14681479
- Spcs2: (TS22, RNA in situ) PMID:14681479
- Sphk2 (sphingosine kinase 2): (TS22, RNA in situ) PMID:14681479
- Spink8: (TS28, RT-PCR) PMID:19164599; (TS22, RT-PCR) PMID:19164599
- Spint1: (TS28, RT-PCR) PMID:20152175
- Spint2: (TS28, RT-PCR) PMID:20152175
- Sqle: (TS28, RT-PCR)
- Sqstm1: (TS28, RT-PCR)
- Srebf1: (TS22, RNA in situ) PMID:14681479
- Srf (serum response factor): (TS22, RNA in situ) PMID:14681479
- Srgap3: (TS22, RNA in situ) PMID:14681479
- Srm: (TS22, RNA in situ) PMID:14681479
- Srpk1: (TS22, RNA in situ) PMID:14681479
- Srsf2: (TS27, RNA in situ) PMID:16033648
- Ssc5d: (TS28, immunohistochemistry) PMID:21217009
- St14: (TS28, RT-PCR) PMID:20152175
- St3gal1: (TS28, RT-PCR) PMID:10381338; (TS28, northern) PMID:9184827; 1 more
- St3gal2: (TS28, RT-PCR) PMID:10381338; (TS28, northern) PMID:9184827
- St3gal3: (TS28, northern) PMID:9184827
- St3gal4: (TS22, RNA in situ) PMID:14681479; (TS28, RT-PCR) PMID:10381338; 1 more
- St3gal5: (TS28, RT-PCR) PMID:10381338
- St6gal1: (TS28, RT-PCR) PMID:10381338; (TS22, RNA in situ) PMID:14681479
- St6galnac1 (ST6 (alpha-N-acetyl-neuraminyl-2,3-beta-galactosyl-1,3)-N-acetylgalactosaminide alpha-2,6-sialyltransferase 1): (TS28, RT-PCR) PMID:10381338
- St6galnac2: (TS28, RT-PCR) PMID:10381338
- St6galnac3: (TS28, RT-PCR) PMID:10207017
- St6galnac4: (TS28, RT-PCR) PMID:10381338; (TS28, northern) PMID:10207017; 1 more
- St6galnac6: (TS22, RNA in situ) PMID:14681479
- St8sia1: (TS28, RT-PCR)
- Stag1: (TS22, RNA in situ) PMID:14681479
- Stat1: (TS28, RT-PCR)
- Stat3: (TS28, RT-PCR)
- Stat5a: (TS28, RT-PCR)
- Stil: (TS22, RNA in situ) PMID:14681479
- Stk11: (TS23, RNA in situ) PMID:10381580
- Stk16: (TS26, RNA in situ) PMID:9817935
- Stk25: (TS22, RNA in situ) PMID:14681479
- Stk26: (TS22, RNA in situ) PMID:14681479
- Stk38: (TS22, RNA in situ) PMID:14681479
- Stmn3: (TS22, RNA in situ) PMID:14681479
- Sucla2 (succinate-Coenzyme A ligase, ADP-forming, beta subunit): (TS22, RNA in situ) PMID:17626619; (TS22, RNA in situ) PMID:14681479
- Suclg1: (TS22, RNA in situ) PMID:17626619; (TS22, RNA in situ) PMID:14681479
- Suclg2: (TS22, RNA in situ) PMID:14681479; (TS22, RNA in situ) PMID:17626619
- Sulf1: (TS23, RNA in situ) PMID:17593974; (TS25, RNA in situ) PMID:17593974
- Sult2b1: (TS22, RNA in situ) PMID:14681479
- Suox: (TS22, RNA in situ) PMID:14681479
- Supt16: (TS22, RNA in situ) PMID:14681479
- Suv39h1: (TS22, RNA in situ) PMID:14681479
- Suv39h2 (suppressor of variegation 3-9 2): (TS22, RNA in situ) PMID:14681479
- Sv2a (synaptic vesicle glycoprotein 2a): (TS22, RNA in situ) PMID:14681479
- Sv2c: (TS22, RNA in situ) PMID:14681479
- Svop: (TS22, RNA in situ) PMID:14681479
- Syncrip: (TS27, RNA in situ) PMID:16033648; (TS22, RNA in situ) PMID:14681479
- Synj2: (TS22, RNA in situ) PMID:14681479
- Syt1 (synaptotagmin I): (TS22, RNA in situ) PMID:14681479
- Syt11: (TS22, RNA in situ) PMID:14681479
- Syt13: (TS22, RNA in situ) PMID:14681479
- Syt4: (TS22, RNA in situ) PMID:14681479
- Syt5: (TS22, RNA in situ) PMID:14681479
- Syt7: (TS22, RNA in situ) PMID:14681479
- Tab2 (TGF-beta activated kinase 1/MAP3K7 binding protein 2): (TS22, RNA in situ) PMID:14681479
- Tac2: (TS28, RT-PCR)
- Tacc1: (TS28, immunohistochemistry) PMID:16496324; (TS24, immunohistochemistry) PMID:16496324; 1 more
- Tacc3: (TS25, RNA in situ) PMID:11025203
- Tacr3: (TS28, RT-PCR)
- Taf1d: (TS22, RNA in situ) PMID:14681479
- Tal1: (TS25, immunohistochemistry) PMID:8118024; (TS23, immunohistochemistry) PMID:8118024
- Taldo1: (TS22, RNA in situ) PMID:14681479
- Tank: (TS28, RT-PCR)
- Tars1: (TS22, RNA in situ) PMID:14681479
- Tars3: (TS22, RNA in situ) PMID:14681479
- Tbk1: (TS22, RNA in situ) PMID:14681479
- Tbxa2r: (TS28, RT-PCR)
- Tcf4: (TS22, RNA in situ) PMID:14681479
- Tcf7: (TS22, RNA in situ) PMID:14681479
- Tead3: (TS25, RNA in situ) PMID:9671946; (TS23, RNA in situ) PMID:9671946
- Tead4: (TS23, RNA in situ) PMID:8702974
- Tecpr1: (TS22, RNA in situ) PMID:17953485
- Tecr: (TS22, RNA in situ) PMID:14681479
- Tenm1: (TS22, RNA in situ) PMID:14681479
- Tesk2 (testis-specific kinase 2): (TS22, RNA in situ) PMID:14681479
- Tfb2m: (TS28, RT-PCR)
- Tfdp1: (TS24, RNA in situ) PMID:9000141
- Tff3: (TS28, RT-PCR)
- Tgds: (TS22, RNA in situ) PMID:14681479
- Tgfb1: (TS21, RT-PCR)
- Tgfb3: (TS25, immunohistochemistry) PMID:40651076
- Tgfbr1: (TS28, RT-PCR)
- Tgif2: (TS22, RNA in situ) PMID:14681479
- Th: (TS24, immunohistochemistry) PMID:23454479
- Thbs4: (TS28, RT-PCR)
- Thra: (TS22, RNA in situ) PMID:14681479
- Thrsp: (TS22, RNA in situ) PMID:14681479
- Thtpa: (TS22, RNA in situ) PMID:14681479
- Tia1 (cytotoxic granule-associated RNA binding protein 1): (TS26, RNA in situ) PMID:8759725; (TS24, RNA in situ) PMID:8759725
- Timp2: (TS28, northern) PMID:9285822
- Timp3: (TS28, northern) PMID:9285822
- Tjp1: (TS28, RT-PCR)
- Tk1: (TS22, RNA in situ) PMID:14681479
- Tkt: (TS22, RNA in situ) PMID:14681479
- Tle1: (TS22, RNA in situ) PMID:14681479
- Tle3: (TS22, RNA in situ) PMID:14681479; (TS24, RNA in situ) PMID:8892234
- Tle4: (TS24, RNA in situ) PMID:8892234
- Tle5: (TS22, RNA in situ) PMID:14681479
- Tlr2: (TS28, RT-PCR)
- Tlx1: (TS22, RNA in situ) PMID:14681479
- Tmeff1: (TS22, RNA in situ) PMID:14681479
- Tmem131l: (TS22, RNA in situ) PMID:14681479; (TS22, RNA in situ) PMID:17953485
- Tmem176b (transmembrane protein 176B): (TS22, RNA in situ) PMID:14681479
- Tmem50b: (TS22, RNA in situ) PMID:14681479
- Tmem54 (transmembrane protein 54): (TS22, RNA in situ) PMID:14681479
- Tmod3 (tropomodulin 3): (TS22, RNA in situ) PMID:14681479
- Tmpo: (TS28, RT-PCR); (TS22, RNA in situ) PMID:14681479
- Tmprss13 (transmembrane protease, serine 13): (TS28, RT-PCR)
- Tmprss15: (TS22, RNA in situ) PMID:12466854
- Tmprss2: (TS28, RT-PCR) PMID:20152175; (TS22, RNA in situ) PMID:12466854
- Tmprss3: (TS22, RNA in situ) PMID:12466854
- Tmsb4x: (TS22, RT-PCR) PMID:12421715; (TS28, RT-PCR) PMID:12421715; 2 more
- Tnf: (TS28, RT-PCR)
- Tnfrsf12a: (TS28, northern) PMID:10551889
- Tnni3: (TS22, RNA in situ) PMID:14681479
- Tnrc6a: (TS22, RNA in situ) PMID:14681479
- Tomm70a: (TS22, RNA in situ) PMID:14681479
- Top2a: (TS22, RNA in situ) PMID:14681479
- Tor1a (torsin family 1, member A (torsin A)): (TS27, western) PMID:16364897
- Tpi1: (TS22, RNA in situ) PMID:17626619; (TS22, RNA in situ) PMID:14681479
- Tpp1: (TS28, RT-PCR)
- Tpsab1: (TS28, RT-PCR)
- Trac: (TS28, RT-PCR)
- Traf4: (TS24, RNA in situ) PMID:9507120; (TS22, RNA in situ) PMID:14681479
- Trappc10: (TS22, RNA in situ) PMID:14681479
- Trarg1: (TS28, RT-PCR) PMID:17689857
- Trbv14: (TS28, RT-PCR)
- Trim24: (TS26, RNA in situ) PMID:10525195
- Trim25: (TS22, RNA in situ) PMID:14681479
- Trip13: (TS22, RNA in situ) PMID:14681479
- Trip6: (TS24, RNA in situ) PMID:10826496
- Trit1: (TS22, RNA in situ) PMID:14681479
- Trmt1l: (TS28, RT-PCR) PMID:17198746
- Trp53: (TS24, RNA in situ) PMID:1821855; (TS22, RNA in situ) PMID:9651526; 1 more
- Trp53bp2: (TS22, RNA in situ) PMID:14681479
- Trpm2: (TS22, RNA in situ) PMID:12466854
- Tsc22d1: (TS22, RNA in situ) PMID:14681479
- Tsg101: (TS28, RT-PCR)
- Tspan14: (TS24, RNA in situ) PMID:15226823
- Tspo: (TS28, RT-PCR) PMID:19729679
- Tspyl2: (TS23, immunohistochemistry) PMID:12619135; (TS24, immunohistochemistry) PMID:12619135
- Tst (thiosulfate sulfurtransferase, mitochondrial): (TS22, RNA in situ) PMID:14681479
- Ttc3: (TS22, RNA in situ) PMID:14681479
- Ttyh1: (TS22, RNA in situ) PMID:17953485; (TS22, RNA in situ) PMID:14681479
- Tubb2a (tubulin, beta 2A class IIA): (TS28, RT-PCR)
- Tubb4a: (TS22, RNA in situ) PMID:14681479; (TS28, RT-PCR)
- Tubb5: (TS28, RT-PCR)
- Twf1: (TS22, RNA in situ) PMID:14681479
- Twsg1: (TS28, RT-PCR)
- Txndc12: (TS22, RNA in situ) PMID:14681479
- Txnip: (TS22, RNA in situ) PMID:14681479
- Txnl1: (TS28, RNA in situ) PMID:16438969
- Txnrd1: (TS22, RNA in situ) PMID:14681479
- Txnrd2: (TS22, RNA in situ) PMID:14681479
- Tymp: (TS22, RNA in situ) PMID:14681479
- Tyms: (TS22, RNA in situ) PMID:14681479
- Ubash3a: (TS22, RNA in situ) PMID:12466854
- Ube2g2: (TS22, RNA in situ) PMID:14681479
- Ube2h: (TS28, RT-PCR)
- Ube2k: (TS22, RNA in situ) PMID:14681479
- Ube3b: (TS22, RNA in situ) PMID:14681479
- Ube3c: (TS22, RNA in situ) PMID:14681479
- Ube4b: (TS22, RNA in situ) PMID:14681479
- Ubr4: (TS22, RNA in situ) PMID:14681479
- Uchl1: (TS28, RT-PCR)
- Uck2: (TS22, RNA in situ) PMID:14681479
- Ugdh: (TS22, RNA in situ) PMID:14681479
- Ugp2: (TS22, RNA in situ) PMID:14681479
- Ugt1a10: (TS22, RNA in situ) PMID:14681479
- Ugt1a2 (UDP glucuronosyltransferase 1 family, polypeptide A2): (TS22, RNA in situ) PMID:14681479
- Ugt1a6a: (TS22, RNA in situ) PMID:14681479
- Ugt1a6b: (TS22, RNA in situ) PMID:14681479
- Ugt2b34: (TS22, RNA in situ) PMID:14681479
- Uqcr10: (TS22, RNA in situ) PMID:14681479
- Uqcr11: (TS22, RNA in situ) PMID:14681479
- Uqcrb: (TS22, RNA in situ) PMID:14681479
- Uqcrc1: (TS22, RNA in situ) PMID:14681479
- Uqcrc2: (TS22, RNA in situ) PMID:14681479
- Uqcrfs1: (TS22, RNA in situ) PMID:14681479
- Uqcrh: (TS22, RNA in situ) PMID:14681479
- Uqcrq: (TS22, RNA in situ) PMID:14681479
- Urb1: (TS22, RNA in situ) PMID:12466854
- Urod: (TS22, RNA in situ) PMID:14681479
- Uros: (TS22, RNA in situ) PMID:14681479
- Usp10: (TS28, RT-PCR)
- Usp16: (TS22, RNA in situ) PMID:14681479
- Usp17la (ubiquitin specific peptidase 17-like A): (TS28, RT-PCR)
- Usp25: (TS22, RNA in situ) PMID:12466854
- Usp48: (TS26, immunohistochemistry) PMID:25575566
- Utrn: (TS28, RT-PCR)
- Vamp2: (TS22, RNA in situ) PMID:14681479
- Vangl2: (TS24, immunohistochemistry) PMID:16962386
- Vars1: (TS22, RNA in situ) PMID:14681479
- Vars2: (TS22, RNA in situ) PMID:14681479
- Vav2: (TS28, RT-PCR)
- Vcl (vinculin): (TS28, RT-PCR)
- Vdac2: (TS22, RNA in situ) PMID:14681479
- Vdr: (TS22, RNA in situ) PMID:14681479
- Vegfa: (TS28, RT-PCR)
- Vegfb: (TS28, RT-PCR)
- Vil1: (TS28, RT-PCR)
- Vim: (TS22, RNA in situ) PMID:14681479
- Vip: (TS22, RNA in situ) PMID:14681479
- Vldlr: (TS22, RNA in situ) PMID:14681479
- Vnn1: (TS22, RNA in situ) PMID:14681479
- Vps26c: (TS22, RNA in situ) PMID:12466854
- Vps35: (TS28, RT-PCR)
- Wapl: (TS22, RNA in situ) PMID:14681479
- Wars1: (TS22, RNA in situ) PMID:14681479
- Wdr19: (TS28, northern) PMID:12906858
- Wdr4: (TS22, RNA in situ) PMID:12466854
- Wnk1 (WNK lysine deficient protein kinase 1): (TS22, RNA in situ) PMID:14681479
- Wnt10a: (TS28, northern) PMID:8875992
- Wnt10b: (TS28, northern) PMID:8875992
- Wnt11: (TS28, RT-PCR)
- Wnt4: (TS27, RT-PCR) PMID:12421715; (TS25, RT-PCR) PMID:12421715; 3 more
- Wnt5a: (TS27, RT-PCR) PMID:23454479; (TS24, RNA in situ) PMID:23454479; 1 more
- Wnt5b: (TS28, RT-PCR)
- Wnt6: (TS22, RNA in situ) PMID:14681479
- Wnt7b: (TS22, RNA in situ) PMID:17953485; (TS22, RNA in situ) PMID:14681479
- Wnt8a: (TS22, RNA in situ) PMID:14681479
- Wnt9b: (TS24, RNA in situ) PMID:12573259
- Xbp1: (TS22, RNA in situ) PMID:7693055; (TS26, RNA in situ) PMID:7693055
- Xiap: (TS28, RT-PCR)
- Xpo1: (TS22, RNA in situ) PMID:14681479
- Xrcc1: (TS28, RT-PCR)
- Yars1: (TS22, RNA in situ) PMID:14681479
- Yars2: (TS22, RNA in situ) PMID:14681479
- Ywhae: (TS22, RNA in situ) PMID:14681479
- Ywhag: (TS22, RNA in situ) PMID:14681479
- Ywhah: (TS22, RNA in situ) PMID:14681479; (TS28, RT-PCR)
- Ywhaq: (TS28, RT-PCR)
- Ywhaz: (TS28, RT-PCR)
- Yy2: (TS28, RT-PCR) PMID:27791185
- Zdbf2: (TS27, RT-PCR) PMID:24589776
- Zeb2: (TS22, RNA in situ) PMID:14681479
- Zfand5: (TS22, RNA in situ) PMID:14681479
- Zfp354a: (TS28, RT-PCR)
- Zfp36: (TS28, RT-PCR)
- Zfp36l1: (TS28, RT-PCR)
- Zfp36l2: (TS28, northern) PMID:19633199
- Zfp385a: (TS22, knock-in reporter) PMID:10585558
- Zfp516: (TS22, RNA in situ) PMID:14681479
- Zfp655: (TS22, RNA in situ) PMID:14681479
- Zfp750: (TS23, RNA in situ) PMID:21267068
- Zfp788: (TS22, RNA in situ) PMID:14681479
- Zhx3 (zinc fingers and homeoboxes 3): (TS22, RNA in situ) PMID:14681479
- Zic2: (TS28, RT-PCR)

Structure: salivary gland
Identifier: EMAPA:17751
Parent terms: is a oral region gland; is a exocrine gland; part of oral region
Child terms with annotated genes: salivary gland epithelium (94); salivary gland mesenchyme (43); minor salivary gland (4); salivary duct (29); major salivary gland (1123)
